# congenital diaphragmatic hernia

Organism: Mus musculus
Source: Alliance of Genome Resources disease annotations
Evidence codes: IEA electronic annotation; TAS traceable author statement

A diaphragm disease characterized by the lack of development of all or part of the diaphragm, which results in an abnormal opening that allows the stomach and intestines to move into the chest cavity and crowd the heart and lungs.

Associated genes (43):
- Ace (angiotensin I converting enzyme): marker via orthology, IEA based on Ace (Rno)
- Agtr2 (angiotensin II receptor, type 2): implicated via orthology, IEA based on Agtr2 (Rno)
- Aldh1a2 (aldehyde dehydrogenase family 1, subfamily A2): implicated via orthology, IEA based on ALDH1A2 (Hsa)
- Atp7a (ATPase, copper transporting, alpha polypeptide): marker via orthology, IEA based on Atp7a (Rno)
- b2b1528Clo: implicated, TAS (b2b1528Clo)
- Bmp4 (bone morphogenetic protein 4): marker via orthology, IEA based on Bmp4 (Rno)
- Cbl (Cbl proto-oncogene): marker via orthology, IEA based on Cbl (Rno)
- Eln (elastin): marker via orthology, IEA based on Eln (Rno)
- Ep300 (E1A binding protein p300): marker via orthology, IEA based on Ep300 (Rno)
- Frem1 (Fras1 related extracellular matrix protein 1): implicated via orthology, IEA based on FREM1 (Hsa) | implicated, TAS (Frem1<eyes2>) PMID:23221805 | marker via orthology, IEA based on Frem1 (Rno)
- Gata4 (GATA binding protein 4): implicated, TAS PMID:25807280; TAS (Gata4<tm1.2Wtp>) PMID:17069789
- Gata6 (GATA binding protein 6): marker via orthology, IEA based on Gata6 (Rno)
- hpld: implicated, TAS (hpld) PMID:11818962
- Htr2a (5-hydroxytryptamine (serotonin) receptor 2A): marker via orthology, IEA based on Htr2a (Rno)
- Igf1 (insulin-like growth factor 1): marker via orthology, IEA based on Igf1 (Rno)
- Igf2 (insulin-like growth factor 2): marker via orthology, IEA based on Igf2 (Rno)
- Igfbp3 (insulin-like growth factor binding protein 3): marker via orthology, IEA based on Igfbp3 (Rno)
- Igfbp5 (insulin-like growth factor binding protein 5): marker via orthology, IEA based on Igfbp5 (Rno)
- Kif7 (kinesin family member 7): implicated, TAS (Kif7<dda>) PMID:23650387 | marker via orthology, IEA based on Kif7 (Rno)
- Lcn2 (lipocalin 2): marker via orthology, IEA based on LCN2 (Hsa), Lcn2 (Rno)
- Lrp1 (low density lipoprotein receptor-related protein 1): implicated, TAS (Lrp1<b2b1554Clo>)
- Myrf (myelin regulatory factor): implicated via orthology, IEA based on MYRF (Hsa)
- Ndst1 (N-deacetylase/N-sulfotransferase (heparan glucosaminyl) 1): implicated, TAS (Ndst1<tm1Je>) PMID:24355925
- Nos3 (nitric oxide synthase 3, endothelial cell): marker via orthology, IEA based on Nos3 (Rno)
- Nr2f2 (nuclear receptor subfamily 2, group F, member 2): implicated, TAS (Nr2f2<tm2.1Tsa>) PMID:16251273
- Pdgfra (platelet derived growth factor receptor, alpha polypeptide): implicated, TAS (Pdgfra<tm2Sor>) PMID:17568391
- Pls3 (plastin 3 (T-isoform)): implicated, TAS (Pls3<em1Bult>) PMID:37751738 | implicated via orthology, IEA based on PLS3 (Hsa)
- Ptger1 (prostaglandin E receptor 1 (subtype EP1)): marker via orthology, IEA based on Ptger1 (Rno)
- Ptgir (prostaglandin I receptor (IP)): marker via orthology, IEA based on Ptgir (Rno)
- Scnn1a (sodium channel, nonvoltage-gated 1 alpha): marker via orthology, IEA based on Scnn1a (Rno)
- Scnn1b (sodium channel, nonvoltage-gated 1 beta): marker via orthology, IEA based on Scnn1b (Rno)
- Sftpa1 (surfactant associated protein A1): marker via orthology, IEA based on Sftpa1 (Rno)
- Sftpb (surfactant associated protein B): marker via orthology, IEA based on Sftpb (Rno)
- Slc6a4 (solute carrier family 6 (neurotransmitter transporter, serotonin), member 4): marker via orthology, IEA based on Slc6a4 (Rno)
- Slit2 (slit guidance ligand 2): marker via orthology, IEA based on Slit2 (Rno)
- Slit3 (slit guidance ligand 3): implicated, TAS (Slit3<tm1.1Dor>) PMID:24355925; TAS (Slit3<tm1Dor>) PMID:12702769; TAS (Slit3<Gt(OST106158)Lex>) PMID:14550534; 1 more | marker via orthology, IEA based on Slit3 (Rno)
- Sod1 (superoxide dismutase 1, soluble): marker via orthology, IEA based on Sod1 (Rno)
- Sod2 (superoxide dismutase 2, mitochondrial): marker via orthology, IEA based on Sod2 (Rno)
- Sox7 (SRY (sex determining region Y)-box 7): implicated, TAS (Sox7<tm1.1Dsco>) PMID:22723016
- Tnf (tumor necrosis factor): marker via orthology, IEA based on Tnf (Rno)
- Vegfa (vascular endothelial growth factor A): marker via orthology, IEA based on Vegfa (Rno)
- Wt1 (WT1 transcription factor): implicated, TAS (Wt1<tm1.1Ndha>) PMID:27642710; TAS (Wt1<tm1Jae>) PMID:17071579
- Zfpm2 (zinc finger protein, multitype 2): implicated via orthology, IEA based on ZFPM2 (Hsa) | implicated, TAS (Zfpm2<lil>) PMID:16103912

Further genes annotated to more specific terms (1):
Lrp2

Identifier: DOID:3827
Synonyms: agenesis of hemidiaphragm; Bochdalek hernias; CDH; congenital diaphragmatic defect; congenital diaphragmatic defects; congenital diaphragmatic hernias
Parent terms: is a physical disorder; is a Congenital Abnormalities; is a Diaphragmatic Hernia
Child terms with annotated genes: Donnai-Barrow syndrome (1)
